Gene set: MGST2
Species: Homo sapiens
Database: Harmonizome dataset Pathway Commons Protein-Protein Interactions
Description: microsomal glutathione S-transferase 2. The MAPEG (Membrane Associated Proteins in Eicosanoid and Glutathione metabolism) family consists of six human proteins, several of which are involved in the production of leukotrienes and prostaglandin E, important mediators of inflammation. This gene encodes a protein which catalyzes the conjugation of leukotriene A4 and reduced glutathione to produce leukotriene C4. Alternatively spliced transcript variants encoding different isoforms have been identified in this gene. [provided by RefSeq, Feb 2011] (NCBI Entrez Gene Database, 4258)
Link: http://www.ncbi.nlm.nih.gov/gene/4258
Set type: interacting protein
Association: protein-protein associations from low-throughput or high-throughput protein-protein interaction data
Measurement: association by data aggregation

Genes (2):
- HDHD2 (haloacid dehalogenase like hydrolase domain containing 2)
- HNF4A (hepatocyte nuclear factor 4 alpha)
